Organism: Bos taurus
Source: Gene Ontology annotations
Aspect: biological process
Evidence codes: IBA biological aspect of ancestor; IEA electronic annotation

Genes annotated directly (2):
- CER1 (cerberus 1, DAN family BMP antagonist): involved in, IBA
- MEGF8 (multiple EGF like domains 8): involved in, IEA

Further genes annotated to more specific terms (19):
MEF2C MESP1 CCDC40 MICAL2 DVL2 GATA4 SMO VANGL2 DVL1 FOXH1 GJA1 NOTCH1 NPHP3 NOTCH2 IHH DNAAF1 DLL1 ENG TBX20

GO term: determination of heart left/right asymmetry
Determination of the asymmetric location of the heart with respect to the left and right halves of the organism.
Identifier: GO:0061371
Synonyms: determination of cardiac left/right asymmetry
Parent terms: is a determination of left/right symmetry; part of heart development
Child terms with annotated genes: heart looping (19)
